increased circulating free fatty acids level
Mus musculus, Mouse Genome Informatics, Mammalian Phenotype annotations of single-gene genotypes

higher than normal levels of the fatty acids which occur in plasma as a result of lipolysis in adipose tissue or when plasma triacyglycerols are taken into tissues

Identifier: MP:0001554
Synonyms: increased circulating free fatty acid level; increased circulating non-esterified fatty acids level; increased FFA level; increased UFA level; increased unesterified fatty acids level
Parent terms: is a abnormal circulating free fatty acids level; is a increased fatty acids level

Genes whose perturbation gives this phenotype (108):
- Ces1g (carboxylesterase 1G): Ces1g<tm1Reli>/Ces1g<tm1Reli> PMID:22806626
- Apol6 (apolipoprotein L 6): Apol6<em1Hsul>/Apol6<em1Hsul> PMID:38167864
- Them5 (thioesterase superfamily member 5): Them5<tm1Hem>/Them5<tm1Hem> PMID:22586271
- Lipa (lipase A, lysosomal acid type): Lipa<tm1Hodu>/Lipa<tm1Hodu> PMID:11290820
- Gt(ROSA)26Sor (gene trap ROSA 26, Philippe Soriano): Gt(ROSA)26Sor<tm1.1(CAG-Fto)Rdc>/Gt(ROSA)26Sor<tm1.1(CAG-Fto)Rdc> PMID:21076408; Gt(ROSA)26Sor<tm1.1(CAG-Fto)Rdc>/Gt(ROSA)26Sor<+> PMID:21076408
- Lep (leptin): Lep<ob>/Lep<ob> PMID:22118645
- Neu2 (neuraminidase 2): Neu2<em1Kyp>/Neu2<em1Kyp> PMID:35217678
- Tbc1d22a (TBC1 domain family, member 22a): Tbc1d22a<tm1b(KOMP)Wtsi>/Tbc1d22a<tm1b(KOMP)Wtsi>
- Pgrmc1 (progesterone receptor membrane component 1): Pgrmc1<em1Ejho>/Pgrmc1<em1Ejho> PMID:30356113
- Pdk4 (pyruvate dehydrogenase kinase, isoenzyme 4): Pdk4<tm1Rhar>/Pdk4<tm1Rhar> PMID:16606348
- Ypel4 (yippee like 4): Ypel4<tm1a(EUCOMM)Wtsi>/Ypel4<tm1a(EUCOMM)Wtsi>
- Map3k1 (mitogen-activated protein kinase kinase kinase 1): Map3k1<tm1a(KOMP)Wtsi>/Map3k1<+>
- Sdha (succinate dehydrogenase complex, subunit A, flavoprotein (Fp)): Sdha<tm2b(KOMP)Wtsi>/Sdha<+>
- Tigit (T cell immunoreceptor with Ig and ITIM domains): Tigit<tm1.1(IMPC)Wtsi>/Tigit<tm1.1(IMPC)Wtsi>
- Col18a1 (collagen, type XVIII, alpha 1): Col18a1<tm1.1(KOMP)Vlcg>/Col18a1<tm1.1(KOMP)Vlcg>
- Ca7 (carbonic anhydrase 7): Car7<tm1b(KOMP)Wtsi>/Car7<+>
- Zeb1 (zinc finger E-box binding homeobox 1): Zeb1<Tw>/Zeb1<+> PMID:21980308; Zeb1<tm1.1Ajg>/Zeb1<tm2.1Ajg> PMID:21980308
- Ppil3 (peptidylprolyl isomerase (cyclophilin)-like 3): Ppil3<tm1b(EUCOMM)Wtsi>/Ppil3<tm1b(EUCOMM)Wtsi>
- Cd36 (CD36 molecule): Cd36<tm1Mfe>/Cd36<tm1Mfe> PMID:12923231
- Aldh2 (aldehyde dehydrogenase 2, mitochondrial): Aldh2<tm1a(EUCOMM)Wtsi>/Aldh2<tm1a(EUCOMM)Wtsi>
- G0s2 (G0/G1 switch gene 2): G0s2<tm1(KOMP)Vlcg>/G0s2<tm1(KOMP)Vlcg> PMID:24194501
- Fabp3 (fatty acid binding protein 3, muscle and heart): Fabp3<tm1Bin>/Fabp3<tm1Bin> PMID:10224224; Fabp3<Gt(XE705)Byg>/Fabp3<Gt(XE705)Byg> PMID:21044951
- Gfm1 (G elongation factor, mitochondrial 1): Gfm1<tm1a(EUCOMM)Wtsi>/Gfm1<+>
- Angptl6 (angiopoietin-like 6): Angptl6<tm1Yo>/Angptl6<tm1Yo> PMID:15778720
- C3 (complement component 3): C3<tm1Hrc>/C3<tm1Hrc> PMID:10593909; C3<tm1Hrc>/C3<tm1Hrc> PMID:14615480
- Ift25 (intraflagellar transport 25): Ift25<tm1a(EUCOMM)Wtsi>/Ift25<+>
- Fam13a (family with sequence similarity 13, member A): Fam13a<tm1e(KOMP)Wtsi>/Fam13a<tm1e(KOMP)Wtsi> PMID:29386390
- Prkaa2 (protein kinase, AMP-activated, alpha 2 catalytic subunit): Prkaa2<tm1.1Vio>/Prkaa2<tm1.1Vio> PMID:12511592
- Itga8 (integrin alpha 8): Itga8<tm1b(KOMP)Wtsi>/Itga8<+>
- Adipoq (adiponectin, C1Q and collagen domain containing): Adipoq<tm1Ish>/Adipoq<tm1Ish> PMID:12068289
- Agtrap (angiotensin II, type I receptor-associated protein): Agtrap<tm1Tamk>/Agtrap<tm1Tamk> PMID:23902639
- H1f10 (H1.10 linker histone): H1f10<tm1.1(KOMP)Vlcg>/H1f10<+>
- Ralgapa1 (Ral GTPase activating protein, alpha subunit 1): Ralgapa1<tm1.1Schen>/Ralgapa1<tm1.1Schen> PMID:30989113
- Fgf21 (fibroblast growth factor 21): Fgf21<tm1Nit>/Fgf21<tm1Nit> PMID:19589869
- Dap (death-associated protein): Dap<tm1a(KOMP)Mbp>/Dap<tm1a(KOMP)Mbp>
- Ankrd26 (ankyrin repeat domain 26): Ankrd26<Gt(XK525)Byg>/Ankrd26<Gt(XK525)Byg> PMID:18162531
- Nadk2 (NAD kinase 2, mitochondrial): Nadk2<tm1a(EUCOMM)Wtsi>/Nadk2<tm1a(EUCOMM)Wtsi> PMID:28923496
- Lipe (lipase E, hormone sensitive type): Lipe<tm1Ishi>/Lipe<tm1Ishi> PMID:19723498
- Tlr2 (toll-like receptor 2): Tlr2<tm1Aki>/Tlr2<tm1Aki> PMID:19841034
- Frrs1 (ferric-chelate reductase 1): Frrs1<tm1a(EUCOMM)Wtsi>/Frrs1<+>
- Nmu (neuromedin U): Nmu<tm1Mko>/Nmu<tm1Mko> PMID:15448684
- Polr2h (polymerase (RNA) II (DNA directed) polypeptide H): Polr2h<tm1.1(KOMP)Wtsi>/Polr2h<+>
- Lgals7 (lectin, galactose binding, soluble 7): Lgals7<tm1a(EUCOMM)Wtsi>/Lgals7<tm1a(EUCOMM)Wtsi>
- Syce1l (synaptonemal complex central element protein 1 like): Syce1l<tm1.1(KOMP)Vlcg>/Syce1l<tm1.1(KOMP)Vlcg>
- Zdhhc4 (zinc finger, DHHC domain containing 4): Zdhhc4<em1Smoc>/Zdhhc4<em1Smoc> PMID:30605677
- Cavin1 (caveolae associated 1): Cavin1<tm1Pfp>/Cavin1<tm1Pfp> PMID:18840361
- Apc (APC, WNT signaling pathway regulator): Apc<Min>/Apc<+> PMID:14522940; Apc<tm2Tno>/Apc<+> PMID:14522940
- Ppargc1b (peroxisome proliferative activated receptor, gamma, coactivator 1 beta): Ppargc1b<tm1.1Rev>/Ppargc1b<tm1.1Rev> PMID:17360356
- Arrb2 (arrestin, beta 2): Arrb2<tm1.1(KOMP)Vlcg>/Arrb2<+>
- Pparg (peroxisome proliferator activated receptor gamma): Pparg<tm1Auw>/Pparg<tm1Auw> PMID:14603033; Pparg<tm1Lja>/Pparg<+> PMID:15716267; Pparg<tm2(tTA)Yba>/Pparg<+> PMID:17921248
- Hadh (hydroxyacyl-Coenzyme A dehydrogenase): Hadh<Gt(RRM279)Byg>/Hadh<Gt(RRM279)Byg> PMID:21990309
- Hrh1 (histamine receptor H1): Hrh1<tm1Wtn>/Hrh1<tm1Wtn> PMID:15331534
- Dhx30 (DExH-box helicase 30): Dhx30<tm1.1(KOMP)Vlcg>/Dhx30<+>
- Pex11a (peroxisomal biogenesis factor 11 alpha): Pex11a<tm1Itl>/Pex11a<tm1Itl> PMID:23169785
- Plscr3 (phospholipid scramblase 3): Plscr3<tm1Sims>/Plscr3<tm1Sims> PMID:15328404
- Cpt1a (carnitine palmitoyltransferase 1a, liver): Cpt1a<tm1Pwo>/Cpt1a<+> PMID:16169268
- Nucb2 (nucleobindin 2): Nucb2<tm1.2Vdix>/Nucb2<tm1.2Vdix> PMID:30067966
- Mgat4a (mannoside acetylglucosaminyltransferase 4, isoenzyme A): Mgat4a<tm1.1Jxm>/Mgat4a<tm1.1Jxm> PMID:16377570
- Sgms2 (sphingomyelin synthase 2): Sgms2<tm1Kenw>/Sgms2<tm1Kenw> PMID:21669879
- Sar1b (secretion associated Ras related GTPase 1B): Sar1b<tm1a(EUCOMM)Wtsi>/Sar1b<+>
- Ecscr (endothelial cell surface expressed chemotaxis and apoptosis regulator): Ecscr<tm1a(KOMP)Wtsi>/Ecscr<tm1a(KOMP)Wtsi> PMID:26692198
- Tyk2 (tyrosine kinase 2): Tyk2<tm1Shmd>/Tyk2<tm1Shmd> PMID:23217260
- Ank2 (ankyrin 2, brain): Ank2<tm2.1Bnt>/Ank2<tm2.1Bnt> PMID:26168218; Ank2<tm3.1Bnt>/Ank2<tm3.1Bnt> PMID:26168218
- Plin5 (perilipin 5): Plin5<tm1Tosu>/Plin5<tm1Tosu> PMID:22532565
- Ap2a2 (adaptor-related protein complex 2, alpha 2 subunit): Ap2a2<tm1b(EUCOMM)Wtsi>/Ap2a2<+>
- Pde3b (phosphodiesterase 3B, cGMP-inhibited): Pde3b<tm1Yhc>/Pde3b<tm1Yhc> PMID:17143332
- Kdm3a (lysine (K)-specific demethylase 3A): Kdm3a<tm1.1Yzha>/Kdm3a<tm1.1Yzha> PMID:19194461
- Irs2 (insulin receptor substrate 2): Irs2<tm1Tka>/Irs2<tm1Tka> PMID:12810606
- Mc4r (melanocortin 4 receptor): Mc4r<tm1Lowl>/Mc4r<tm1Lowl> PMID:21906580
- Msx1 (msh homeobox 1): Msx1<tm1b(KOMP)Wtsi>/Msx1<+>
- Bscl2 (BSCL2 lipid droplet biogenesis associated, seipin): Bscl2<tm1.1Lchan>/Bscl2<tm1.1Lchan> PMID:22269949
- Npy1r (neuropeptide Y receptor Y1): Npy1r<tm1Tped>/Npy1r<tm1Tped> PMID:9623984
- Nfkb1 (nuclear factor of kappa light polypeptide gene enhancer in B cells 1, p105): Nfkb1<tm1a(KOMP)Wtsi>/Nfkb1<tm1a(KOMP)Wtsi>
- Irs1 (insulin receptor substrate 1): Irs1<tm1Tka>/Irs1<tm1Tka> PMID:12810606
- Osmr (oncostatin M receptor): Osmr<tm1Mtan>/Osmr<tm1Mtan> PMID:24695736
- Bco1 (beta-carotene oxygenase 1): Bco1<tm1Dnp>/Bco1<tm1Dnp> PMID:17855355
- Ccdc18 (coiled-coil domain containing 18): Ccdc18<tm1a(EUCOMM)Wtsi>/Ccdc18<tm1a(EUCOMM)Wtsi>
- Bmal1 (basic helix-loop-helix ARNT like 1): Bmal1<tm1.2Shbi>/Bmal1<tm1.2Shbi> PMID:21966465
- Insr (insulin receptor): Insr<tm1Jja>/Insr<tm1Jja> PMID:8612577
- Zfp346 (zinc finger protein 346): Zfp346<tm1.1(KOMP)Vlcg>/Zfp346<+>
- Zfp637 (zinc finger protein 637): Zfp637<em1(IMPC)Wtsi>/Zfp637<em1(IMPC)Wtsi>
- Ldlr (low density lipoprotein receptor): Ldlr<tm1Her>/Ldlr<tm1Her> PMID:21690266
- Dctn4 (dynactin 4): Dctn4<em1(IMPC)Wtsi>/Dctn4<+>
- Hbs1l (Hbs1-like (S. cerevisiae)): Hbs1l<tm1a(KOMP)Wtsi>/Hbs1l<tm1a(KOMP)Wtsi>
- Gck (glucokinase): Gck<tm1.2Mgn>/Gck<tm1.2Mgn> PMID:9867845
- Kcnh3 (potassium voltage-gated channel, subfamily H (eag-related), member 3): Kcnh3<tm1.1(KOMP)Vlcg>/Kcnh3<+>
- Hadha (hydroxyacyl-CoA dehydrogenase trifunctional multienzyme complex subunit alpha): Hadha<tm1Jib>/Hadha<+> PMID:15887119
- Ppara (peroxisome proliferator activated receptor alpha): Ppara<tm1Gonz>/Ppara<tm1Gonz> PMID:10377439; Ppara<tm1Gonz>/Ppara<tm1Gonz> PMID:16054078
- Lonrf3 (LON peptidase N-terminal domain and ring finger 3): Lonrf3<tm1a(KOMP)Wtsi>/Y
- Trmt10a (tRNA methyltransferase 10A): Trmt10a<tm1a(EUCOMM)Wtsi>/Trmt10a<tm1a(EUCOMM)Wtsi>
- Ncor1 (nuclear receptor co-repressor 1): Ncor1<tm1Laz>/Ncor1<tm1Laz> PMID:19037247
- Epm2a (epilepsy, progressive myoclonic epilepsy, type 2 gene alpha): Epm2a<tm1Kzy>/Epm2a<tm1Kzy> PMID:21493628
- Ap4e1 (adaptor-related protein complex AP-4, epsilon 1): Ap4e1<em1(IMPC)J>/Ap4e1<+>
- Ccdc120 (coiled-coil domain containing 120): Ccdc120<tm1.1(KOMP)Vlcg>/Y
- Lepr (leptin receptor): Lepr<db>/Lepr<db> PMID:16443782
- Abcg8 (ATP binding cassette subfamily G member 8): Abcg8<tm1Elk>/Abcg8<tm1Elk> PMID:23180829
- Tbc1d4 (TBC1 domain family, member 4): Tbc1d4<tm1.2Arte>/Tbc1d4<tm1.2Arte> PMID:23078342
- C1qtnf2 (C1q and tumor necrosis factor related protein 2): C1qtnf2<tm1Lex>/C1qtnf2<tm1Lex> PMID:31439668
- Adcyap1 (adenylate cyclase activating polypeptide 1): Adcyap1<tm1Nms>/Adcyap1<tm1Nms> PMID:11579206
- Dnajc9 (DnaJ heat shock protein family (Hsp40) member C9): Dnajc9<tm1.1(KOMP)Vlcg>/Dnajc9<+>
- Rpn2 (ribophorin II): Rpn2<tm1a(EUCOMM)Wtsi>/Rpn2<+>
- Klc2 (kinesin light chain 2): Klc2<tm1e(EUCOMM)Wtsi>/Klc2<tm1e(EUCOMM)Wtsi>
- Acadl (acyl-Coenzyme A dehydrogenase, long-chain): Acadl<tm1Uab>/Acadl<tm1Uab> PMID:9861014
- Nos3 (nitric oxide synthase 3, endothelial cell): Nos3<tm1Unc>/Nos3<tm1Unc> PMID:11457755; Nos3<tm2.1Plh>/Nos3<tm2.1Plh> PMID:23291238
- Txnip (thioredoxin interacting protein): Txnip<tm1Jjy>/Txnip<tm1Jjy> PMID:16254043
- Csf2 (colony stimulating factor 2 (granulocyte-macrophage)): Csf2<tm1Mlg>/Csf2<tm1Mlg> PMID:16276414
- Foxa2 (forkhead box A2): Foxa2<tm1Dnl>/Foxa2<+> PMID:15616563
- Ccdc80 (coiled-coil domain containing 80): Ccdc80<tm1Ftrm>/Ccdc80<tm1Ftrm> PMID:22753645
